Disease: Ogden syndrome
Species: Xenopus laevis
Database: Alliance of Genome Resources disease annotations
Description: A syndrome characterized by postnatal growth failure, severely delayed psychomotor development, variable dysmorphic features, and hypotonia and has material basis in X-linked recessive or X-linked dominant mutation in the NAA10 gene on chromosome Xq28.
Identifier: DOID:0050781
Synonyms: N-alpha-acetyltransferase; NATD; N-terminal acetyltransferase deficiency; OGDNS; X-linked malformation and infantile lethality syndrome
Parent terms: is a X-linked monogenic disease; is a syndrome; is a carbohydrate metabolic disorder; is a N Acetyltransferase Deficiency; is a Growth Disorders; is a Multiple Abnormalities; is a Developmental Disabilities; is a Psychomotor Disorders
Evidence codes: IEA electronic annotation

Associated genes (2):
- naa10.L (N(alpha)-acetyltransferase 10, NatA catalytic subunit L homeolog): implicated via orthology, IEA based on NAA10 (Hsa)
- naa10.S (N(alpha)-acetyltransferase 10, NatA catalytic subunit S homeolog): implicated via orthology, IEA based on NAA10 (Hsa)
